Organism: Mus musculus
Source: Mouse Genome Informatics, Mammalian Phenotype annotations of single-gene genotypes
Further genes annotated only to more specific terms: 425

Genes whose perturbation gives this phenotype (3):
- Gapdh (glyceraldehyde-3-phosphate dehydrogenase): Gapdh<M6Neu>/Gapdh<M6Neu> PMID:17874335
- Gata1 (GATA binding protein 1): Gata1<tm2Sho>/Gata1<tm2Sho> PMID:11342429; Gata1<tm2Sho>/Y PMID:11342429
- Ncor1 (nuclear receptor co-repressor 1): Ncor1<tm1Rsd>/Ncor1<tm1Rsd> PMID:11030619

Phenotype: abnormal hematocrit
greater or less than the average percentage of a volume of a blood sample occupied by red blood cells
Identifier: MP:0002596
Synonyms: abnormal haematocrit
Parent terms: is a abnormal erythrocyte morphology
Child terms with annotated genes: decreased hematocrit (309); increased hematocrit (125)
